sarcoidosis; tuberculosis
Homo sapiens, Harmonizome dataset GAD Gene-Disease Associations

disease cluster belonging to disease group immune (Genetic Association Database)

Set type: disease
Association: gene-disease associations curated from genetic association studies
Measurement: genetic association by data aggregation from genome-wide association and other genetic association studies

Genes (10):
IFNA17, IFNB1, IFNG, IFNGR1, IFNGR2, IL12B, IL12RB1, IL12RB2, SLC11A1, SPP1
